Organism: Gallus gallus
Source: Gene Ontology annotations
Aspect: biological process
Evidence codes: IEA electronic annotation

Genes annotated directly (1):
- ABCD2 (ATP binding cassette subfamily D member 2): involved in, IEA

Further genes annotated to more specific terms (1):
- CD74 (CD74 molecule)

GO term: positive regulation of unsaturated fatty acid biosynthetic process
Any process that activates or increases the frequency, rate or extent of unsaturated fatty acid biosynthetic process.
Identifier: GO:2001280
Synonyms: positive regulation of unsaturated fatty acid anabolism; positive regulation of unsaturated fatty acid biosynthesis; positive regulation of unsaturated fatty acid formation; positive regulation of unsaturated fatty acid synthesis
Parent terms: is a positive regulation of fatty acid biosynthetic process; is a regulation of unsaturated fatty acid biosynthetic process
Regulates: positively regulates unsaturated fatty acid biosynthetic process
Child terms with annotated genes: positive regulation of prostaglandin biosynthetic process (1)
